COMPARTMENTS Text-mining Protein Localization Evidence Scores
Organism: Homo sapiens
Source: Harmonizome
gene-cellular compartment co-occurrence scores from text-mining biomedical abstracts

alphaiib-beta3 integrin-cd9 complex: CD63, CD9
  A protein complex that consists of an alphaIIb-beta3 integrin complex bound to the cell surface protein CD9. (Gene Ontology, GO_0071085)
ell-eaf complex: ELL
  A heterodimeric protein complex that acts as an RNA polymerase II elongation factor; the complex is conserved from yeast to humans, and is present in S. pombe, but absent from S. cerevisiae. (Gene Ontology, GO_0032783)
nuclear cohesin complex: ESPL1, PTTG1, XPO1
  A cohesin complex required for cohesion between sister chromatids that remain in the nucleus. (Gene Ontology, GO_0000798)
external side of plasma membrane: ACHE
  The leaflet of the plasma membrane that faces away from the cytoplasm and any proteins embedded or anchored in it or attached to its surface. (Gene Ontology, GO_0009897)
bloc-2 complex: MREG, HPS3, MLPH, RAB27A, MYO5A
  A protein complex required for the biogenesis of specialized organelles of the endosomal-lysosomal system, such as melanosomes and platelet dense granules. The human complex contains the Hps3, Hps5, and Hps6 proteins; the mouse complex contains ru2 and ru. (Gene Ontology, GO_0031084)
multimeric ribonuclease p complex: RNASEH2A
  A ribonuclease P complex that generally contains a single RNA molecule and several protein molecules. Examples of this complex are found in Archaeal species. (Gene Ontology, GO_0030681)
apical lamina of hyaline layer: EFNA5, CALM3, CALM2, CALM1
  A fibrous network that is part of the hyalin layer extracellular matrix. The apical lamina is thought to be principally composed of the glycoproteins fibropellins. This matrix has been found in echinoderms. (Gene Ontology, GO_0032579)
collagen type xiii trimer: COL25A1, COL13A1, FURIN
  A collagen homotrimer of alpha1(XIII) chains; type XIII collagen triple helices span the plasma membrane. (Gene Ontology, GO_0005600)
grb2-shp-2 complex: GAB2, ERBB3, PLEK
  A protein complex that contains the receptor adaptor proteins Grb2 and SHP-2, and is involved signaling via the PDGFR signaling pathway. (Gene Ontology, GO_0070720)
photosystem ii antenna complex: CYP26A1, SPX, MGAM
  The antenna complex of photosystem II. A photosystem has two closely linked components, an antenna containing light-absorbing pigments and a reaction center. Each antenna contains one or more light-harvesting complexes (LHCs). (Gene Ontology, GO_0009783)
gerontoplast: IFITM2
  A plastid found in senescing, formerly green tissues that is derived from a chloroplast that undergoes an organized developmental program of senescence. (Gene Ontology, GO_0034400)
protein storage vacuole membrane: NLRX1, DNAH8
  The lipid bilayer surrounding a protein storage vacuole. (Gene Ontology, GO_0032586)
follicle-stimulating hormone complex: GPHRB, GPHRA, FSHR, LHCGR, TSHR
  A gonadotrophic glycoprotein hormone secreted, in mammals, by the anterior pituitary gland; consists of alpha and beta subunits, the latter of which confers hormonal specificity. (Gene Ontology, GO_0016914)
viral scaffold: GSN, F2
  A complex of proteins that form a scaffold around which the viral capsid is constructed. (Gene Ontology, GO_0046806)
septal periplasm: MYBL1
  The region between the plasma membrane and the cell wall, as found in organisms such as filamentous fungi. (Gene Ontology, GO_0036240)
bad-bcl-xl complex: BAD, BCL2L1, GCK, BECN1
  A heterodimeric protein complex consisting of BAD and BCL-xl, members of the Bcl-2 family of anti- and proapoptotic regulators. (Gene Ontology, GO_0097137)
cul4b-ring e3 ubiquitin ligase complex: SUV39H1, STC1, DNMT1, DNMT3B, PRKN
  A ubiquitin ligase complex in which a cullin from the Cul4B subfamily and a RING domain protein form the catalytic core; substrate specificity is conferred by unknown subunits. (Gene Ontology, GO_0031465)
chloroplast photosystem ii: CYP26A1
  An integral chloroplast membrane complex containing the P680 reaction center. In the light, PSII functions as a water-plastoquinone oxidoreductase, transferring electrons from water to plastoquinone. (Gene Ontology, GO_0030095)
prothylakoid membrane: PIF1, ALB
  The membrane of prothylakoids, underdeveloped thylakoids found in etioplasts, lacking competent photosynthetic membranes. (Gene Ontology, GO_0042650)
hyphal cell wall: EDF1, IL4I1, MBL2, SKAP2, SDHB, RDH11
  The cell wall surrounding a fungal hypha. (Gene Ontology, GO_0030446)
activin a complex: FSTL3, FST, TGFB3, TGFB1
  A nonsteroidal regulator, composed of two covalently linked inhibin beta-A subunits (sometimes known as activin beta-A or activin/inhibin beta-A). (Gene Ontology, GO_0043509)
early phagosome membrane: SNX33, SNX9
  The lipid bilayer surrounding an early phagosome. (Gene Ontology, GO_0036186)
cell body membrane: LPIN3, FOLR2, FOLR1, CSN3, CALB1, GABBR1
  The plasma membrane of a cell that bears surface projections such as axons, dendrites, cilia, or flagella, excluding the plasma membrane on cell projections. (Gene Ontology, GO_0044298)
nucleotide-excision repair factor 1 complex: ERCC1, S100B
  One of several protein complexes involved in nucleotide-excision repair; possesses DNA damage recognition and endodeoxynuclease activities. In S. cerevisiae, it is composed of Rad1p, Rad10p, and Rad14p; in human the subunits are ERCC4/XPF, ERCC1 and XPA, respectively. (Gene Ontology, GO_0000110)
voltage-gated sodium channel complex: PKP2, SCN3A, ANK3, SCN8A, GJA1
  A sodium channel in a cell membrane whose opening is governed by the membrane potential. (Gene Ontology, GO_0001518)
decaprenyl diphosphate synthase complex: PDSS2, PDSS1
  A complex that possesses di-trans,poly-cis-decaprenylcistransferase activity; involved in ubiquinone biosynthesis. (Gene Ontology, GO_0032476)
organelle-enclosing lipid monolayer: FDX1
  A lipid monolayer that surrounds and encloses an organelle. (Gene Ontology, GO_0034646)
smooth muscle dense body: PROS1, ALPG, ALPL, ALPP
  Electron-dense region associated with a smooth muscle contractile fiber. (Gene Ontology, GO_0030486)
ribose phosphate diphosphokinase complex: PRPS1, PRPS2
  A protein complex having ribose phosphate diphosphokinase activity. (Gene Ontology, GO_0002189)
box h/aca scarnp complex: NOP10, NHP2
  A box H/ACA RNP complex that is located in the Cajal body of the nucleoplasm. In higher eukaryotes, box H/ACA RNP located in Cajal bodies mediate pseudouridylation of spliceosomal snRNAs. (Gene Ontology, GO_0072589)
